# 15-hydroxyprostaglandin-D dehydrogenase (NADP+) activity (GO:0047020)

Organism: Mus musculus
Source: miEAA, GO Annotations indirect mature

microRNAs (4):
mmu-miR-448-5p, mmu-miR-3968, mmu-miR-188-5p, mmu-miR-694
